# Positive Regulation of Response to Endoplasmic Reticulum Stress (GO:1905898)

Organism: Homo sapiens
Source: Enrichr library GO Biological Process 2026
Set type: genes annotated to a Gene Ontology biological process
Resource: http://www.geneontology.org/

Genes (31):
APP ATXN3 ATXN3L BAG6 BBC3 BCAP31 BCL2L11 BOK CAV1 DDIT3 ERN1 FCGR2B HERPUD1 NCK1 NCK2 NFE2L2 PIK3R1 PMAIP1 RNF183 RNF185 RNFT1 SGTA SHISA5 SIK2 STUB1
TMEM259 TMX1 UBQLN1 UBQLN2 USP13 XBP1
